# U6 snRNP

Organism: Caenorhabditis elegans
Source: Gene Ontology annotations
Aspect: cellular component
Evidence codes: IBA biological aspect of ancestor; IEA electronic annotation

A ribonucleoprotein complex that contains small nuclear RNA U6, the Lsm2-8 heptameric ring complex, as well as several proteins that are unique to the U6 snRNP, most of which remain associated with the U6 snRNA both while the U6 snRNP is free or assembled into the U4/U6 snRNP or into a series of spliceosomal complexes.

Genes annotated directly (3):
- lsm-8 (U6 snRNA-associated Sm-like protein LSm8): part of, IEA; IBA
- lsm-3 (U6 snRNA-associated Sm-like protein LSm3): part of, IEA
- B0205.15 (ncRNA): part of, IEA

Genes annotated directly: part of, IBA (5):
- gut-2 (U6 snRNA-associated Sm-like protein LSm2)
- lsm-4 (putative U6 snRNA-associated Sm-like protein LSm4)
- lsm-5 (U6 snRNA-associated Sm-like protein LSm5)
- lsm-6 (U6 snRNA-associated Sm-like protein LSm6)
- lsm-7 (U6 snRNA-associated Sm-like protein LSm7)

Identifier: GO:0005688
Synonyms: snRNP U6
Parent terms: is a spliceosomal snRNP complex
